# obsolete peptidyl-pyrromethane cofactor linkage

Organism: Candidozyma auris
Source: Gene Ontology annotations
Aspect: biological process
Evidence codes: IEA electronic annotation

OBSOLETE. The covalent binding of a pyrromethane (dipyrrin) cofactor to protein via the sulfur atom of cysteine forming dipyrrolylmethanemethyl-L-cysteine.

Genes annotated directly (1):
- B9J08_003738: acts upstream of or within, IEA

Identifier: GO:0018160
Synonyms: peptidyl-pyrromethane cofactor linkage via dipyrrolylmethanemethyl-L-cysteine
